# positive regulation of intralumenal vesicle formation

Organism: Drosophila melanogaster
Source: Gene Ontology annotations
Aspect: biological process
Evidence codes: IMP mutant phenotype

Any process that activates or increases the frequency, rate or extent of intralumenal vesicle formation.

Genes annotated directly (1):
- l(2)gd1 (lethal (2) giant discs 1): involved in, IMP PMID:33349255

Identifier: GO:1905367
Synonyms: positive regulation of endosome membrane budding; up regulation of endosome membrane budding; up regulation of intralumenal vesicle formation; up-regulation of endosome membrane budding; up-regulation of intralumenal vesicle formation; upregulation of endosome membrane budding
Parent terms: is a positive regulation of transport; is a positive regulation of endosome organization; is a regulation of intralumenal vesicle formation
Regulates: positively regulates intralumenal vesicle formation
